GO term: regulation of membrane repolarization during action potential
Species: Rattus norvegicus
Database: Gene Ontology annotations
Description: Any process that modulates the rate, frequency or extent of membrane repolarization during an action potential. Membrane repolarization is the process in which membrane potential changes in the repolarizing direction, towards the resting potential.
Identifier: GO:0098903
Parent terms: is a regulation of membrane repolarization; is a regulation of action potential
Regulates: regulates membrane repolarization during action potential
Child terms with annotated genes: regulation of membrane repolarization during cardiac muscle cell action potential (9)
Aspect: biological process
Evidence codes: IDA direct assay; ISO sequence orthology

Genes annotated directly (3):
- Cacna2d1 (calcium voltage-gated channel auxiliary subunit alpha2delta 1): involved in, IDA PMID:25527503
- Cacnb3 (calcium voltage-gated channel auxiliary subunit beta 3): involved in, IDA PMID:25527503
- Cav1 (caveolin 1): involved in, ISO

Further genes annotated to more specific terms (9):
- Sptbn4 (spectrin, beta, non-erythrocytic 4)
- Mir133a1 (microRNA 133a-1)
- Flna (filamin A)
- Mir1 (microRNA 1)
- Mir1a-1 (microRNA 1a-1)
- Rnf207 (ring finger protein 207)
- Casq2 (calsequestrin 2)
- Mir3582 (microRNA 3582)
- Kcne3 (potassium voltage-gated channel subfamily E regulatory subunit 3)
